Organism: Mus musculus
Source: miEAA, GO Annotations indirect mature

microRNAs (8):
- mmu-miR-10a-5p
- mmu-miR-10b-5p
- mmu-miR-136-5p
- mmu-miR-19b-3p
- mmu-miR-301b-3p
- mmu-miR-339-5p
- mmu-miR-665-3p
- mmu-miR-706

microRNA set: protein transport to vacuole involved in ubiquitin-dependent protein catabolic process via the multivesicular body sorting pathway (GO:0043328)
